Organism: Bos taurus
Source: Gene Ontology annotations
Aspect: biological process
Evidence codes: IBA biological aspect of ancestor; IEA electronic annotation; ISS sequence or structural similarity

Genes annotated directly (5):
- FADD (Fas associated via death domain): involved in, IBA; IEA
- MLLT11 (MLLT11 transcription factor 7 cofactor): involved in, ISS; IEA
- TGFB1 (transforming growth factor beta 1): involved in, IEA; ISS
- TGFB2 (transforming growth factor beta 2): involved in, ISS
- TRADD (TNFRSF1A associated via death domain): involved in, IBA; IEA

Genes annotated directly: involved in, IEA (13):
- IFNG (interferon gamma)
- FAS (Fas cell surface death receptor)
- NGFR (nerve growth factor receptor)
- P2RX7 (purinergic receptor P2X 7)
- SIVA1 (SIVA1 apoptosis inducing factor)
- GSK3B (glycogen synthase kinase 3 beta)
- PDPK1 (3-phosphoinositide dependent protein kinase 1)
- BAG3 (BAG cochaperone 3)
- SMAD3 (SMAD family member 3)
- ACVR1B (activin A receptor type 1B)
- INHBA (inhibin subunit beta A)
- RIPK1 (receptor interacting serine/threonine kinase 1)
- CD70 (CD70 molecule)

Further genes annotated to more specific terms (19):
- GABARAP (GABA type A receptor-associated protein)
- TNF (tumor necrosis factor)
- BCL2L10 (BCL2 like 10)
- CASP8AP2 (caspase 8 associated protein 2)
- A0A3Q1LRT3
- NFKBIZ (NFKB inhibitor zeta)
- DAXX (death domain associated protein)
- LOC510798 (tumor necrosis factor receptor superfamily member 6)
- F1MV39
- BCL2L2 (BCL2 like 2)
- BCL2A1 (BCL2 related protein A1)
- CASP8 (caspase 8)
- BLOC1S2 (biogenesis of lysosomal organelles complex 1 subunit 2)
- DDX47 (DEAD-box helicase 47)
- BAX (BCL2 associated X, apoptosis regulator)
- DELE1 (DAP3 binding cell death enhancer 1)
- IL18 (interleukin 18)
- BCL2 (BCL2 apoptosis regulator)
- FGFR3 (fibroblast growth factor receptor 3)

GO term: extrinsic apoptotic signaling pathway
The series of molecular signals in which a signal is conveyed from the cell surface to trigger the apoptotic death of a cell. The pathway starts with either a ligand binding to a cell surface receptor, or a ligand being withdrawn from a cell surface receptor (e.g. in the case of signaling by dependence receptors), and ends when the execution phase of apoptosis is triggered.
Identifier: GO:0097191
Synonyms: extrinsic apoptotic pathway; extrinsic apoptotic signalling pathway
Parent terms: is a cell surface receptor signaling pathway; is a apoptotic signaling pathway
Child terms with annotated genes: extrinsic apoptotic signaling pathway via death domain receptors (12); death-inducing signaling complex assembly (1); extrinsic apoptotic signaling pathway in absence of ligand (8); fibroblast growth factor receptor apoptotic signaling pathway (1); B cell receptor apoptotic signaling pathway (1)
